# Intellectual disability

Organism: Homo sapiens
Source: Human Protein Atlas

Genes (784):
SOBP, PNPLA6, MYT1L, ABI2, H4C12, GABBR1, CIC, TCF4, PHIP, NEMF, WDR73, PRDM13, TCF20, CACNA1C, FAM50A, GLUL, MKS1, DCAF17, TSPOAP1, MED23, ATP9A, CLCN4, LINGO1, BUB1, SOX3,
RAB3GAP1, CACNA1B, SMARCB1, TNRC6B, RNF2, GLRA2, KAT5, EHMT1, GATAD2B, RPS6KA3, ATP2B1, MCPH1, PIGL, VARS1, GABBR2, GPT2, ELOVL4, NKAP, LRRC32, IL1RAPL1, DYNC1H1, PTPN23, ARID2, BCL11B, TBL1XR1,
BCKDK, KDM5B, DCHS1, MBD5, HNRNPC, SEPSECS, ZNF711, DLG4, CRADD, AFF2, MEF2C, FBXO31, ZSCAN10, EPB41L1, H1-4, PUS7, CDC42BPB, MED25, MTOR, SPTAN1, PRPS1, CPE, TPR, PIGA, FRMD4A,
CNNM2, ASPM, ALDH3A2, GOLGA2, PCDH12, TRAPPC9, KDM5C, ZDHHC15, ZNF292, CDKL5, TMEM94, SETD2, MN1, DHX30, UBE3B, COPB1, NBEA, KIF1A, SMC1A, ASCC3, RBSN, PIGO, POLA1, WDR26, NSD2,
KMT5B, RBL2, TCEAL1, BPTF, PAK3, SLC4A10, RAC3, MAN1B1, SMS, CDH2, GRIA2, CEP104, IQSEC2, NIPBL, IRX5, MED13L, TECR, FITM2, SCAF4, TBC1D24, KCNH1, CAPRIN1, SNAP25, PPP1R21, CAMSAP1,
ZNF142, RSPRY1, ALKBH8, SYP, KMT2D, DDX3X, SUOX, MAB21L1, HNRNPH1, PPFIBP1, TPRKB, RBM28, VPS4A, SRCAP, TIMM50, CEP63, KCNE5, MIA3, LINS1, SNAPC4, NANS, PHF8, NSUN6, HPDL, KCNA4,
EBF3, RNF125, RTN4IP1, OTUD5, OPHN1, CACNG2, C2CD3, BCAS3, HDAC8, SHQ1, GAD1, LMNB1, SLITRK2, TTI2, RAB3GAP2, CDK5RAP2, IRF2BPL, BRAF, H4C16, RPL10, WDR83OS, KRAS, UBTF, FOXP1, ATP6AP2,
PTRHD1, NUP133, CEP295, DPP6, GDI1, PDCD6IP, WNK3, PPP3CA, SRRM2, ZBTB18, PDZD8, DCPS, RBBP8, FAT4, ZBTB7A, EMC10, ZBTB11, MAF, TRAIP, LMNB2, MECP2, PSMC3, SLC2A1, GTPBP2, SMARCA4,
CDC40, BCL11A, DLL1, SLC6A8, SMARCD1, ZBTB20, SMARCC2, SON, SUPT16H, WDR11, SETD1B, ASH1L, CDH15, SLC35A3, AP1S2, CKAP2L, UBAP2L, ZIC1, ZMYM2, GPC4, FRYL, NSDHL, PDE2A, SMARCE1, MBOAT7,
PCDHGC4, GRM7, DEAF1, GON7, CEP290, PUM1, HSD17B10, TRMT10A, AIFM1, HNRNPK, UBR7, PISD, TRAPPC10, MAOA, NMNAT1, CNOT2, PCGF2, PIGC, SYN1, OXR1, KDM3B, ATIC, FRMD5, SRPK3, THUMPD1,
H4C13, WASHC4, MED12, ITPR1, MTSS2, WDR81, MED27, LGI3, TSPAN7, TRAPPC6B, GSX2, NEXMIF, KCNH5, TUBGCP2, ARID1B, ARFGEF1, ZNF335, MAGEL2, SLC9A6, UBE3C, RLIM, GRIA1, BBS10, PIGU, BORCS8,
MED13, PPP2R1A, WIPI2, ACSL4, TTI1, AFG2B, AFF3, ACTL6A, L1CAM, CPAP, MSL2, TNPO2, HPD, ELP2, WARS1, NDST1, CSNK2A1, ZBTB16, NTNG2, SCAPER, VPS51, COG6, ATP1A2, FGF13, ATP1A1,
CNOT1, BBS9, KCNJ6, DLG3, TAF4, USP9X, HDAC4, OSGEP, TRMT1, WASF1, AP1G1, TMEM67, HCFC1, ANKRD11, STXBP1, KCNJ10, LMAN2L, TDP2, AFG2A, SLC9A7, NUS1, MCM3AP, PHF6, GNAI1, RFX7,
SPTBN1, YY1, SATB1, CNOT3, MSL3, SMG8, DAGLA, FMN2, EXOC2, STEEP1, FMR1, PIGF, ST3GAL5, SYNGAP1, SRD5A3, SOX11, ZSWIM6, KCNK9, DOHH, PSMB1, CSNK2B, TRIM32, PRUNE1, KIF7, KANSL1,
GRIK2, FERRY3, CAMK2B, H4C2, POU3F3, CC2D1A, TAF6, H4C15, CACNA1I, TAOK1, ZMYM3, PRKAR1B, PIGY, ALDH18A1, SATB2, MAP2K1, INTS1, SCYL1, SLC45A1, DDB1, ARPC4, DHPS, FARSB, DYRK1A, STAG1,
RAB11B, KIF4A, ACTL6B, CDH11, ERCC6, MED12L, KPTN, EFTUD2, KCNQ5, FLVCR1, SMARCA2, HS6ST2, H4C1, LRRC8C, CSTF2, CTCF, DPH5, H4C3, ADARB1, GTPBP1, H4C5, AHDC1, FBXO11, CAMK2G, PLXNA1,
CACNA2D1, KMT2E, KCNN2, PGAP1, PIGG, NFIB, TUBGCP4, TUSC3, ZEB2, ASXL2, CASP2, TTC5, GMPPA, APC2, FBXL3, CCDC88A, ZFX, H4C14, KDM6B, KDM4B, PTPA, LAGE3, CHD1, SETD1A, ZC3H14,
KMT2C, NAPB, RAB39B, ZNHIT3, LARP7, RORA, RAB5IF, CLCN3, CUL3, NACC1, TIAM1, NAE1, SMC3, ESAM, FOXG1, NRCAM, PACS1, BICRA, NSF, NRXN1, STIL, C12orf57, GRIN1, H3-3B, KNL1,
YRDC, KCNQ2, MAST3, TMEM240, CLTC, BBS12, HERC1, NOVA2, PNKP, PQBP1, AP1S1, P4HTM, PRMT7, HNMT, EXT2, CLPB, VWA3B, DPF2, FTSJ1, BBS5, ATR, RAC1, VAMP2, ABCA2, SLC32A1,
PLAA, ATN1, CLN8, TANC2, GGT1, CTNNB1, EXTL3, LSS, PPP2CA, SLC12A2, TAF8, WDPCP, SNRPB, RRP7A, H4C6, HS2ST1, SUZ12, KAT8, MADD, SETBP1, ADCY5, MAST1, YIF1B, TRRAP, ZNF526,
UBE2A, ARL6, CHAMP1, PLEKHG2, DTYMK, NUP107, ASNS, TBR1, CPSF3, PGAP3, SMG9, ST3GAL3, SNX14, MAPK8IP3, EDC3, KCNC2, H4C9, INTS11, ZC4H2, OTUD7A, KDM5A, GRIA4, MID2, SRSF1, PHF21A,
TRIP12, FGFR2, EIF2S3, HID1, PPP1R15B, ATP8A2, NAA15, DPH1, CRBN, MAP2K2, NR4A2, DCC, H4C4, H4C8, GNB5, BBS7, ALDH2, TTC8, TCP1, OGDHL, JARID2, SET, METTL23, PPIL1, KLHL15,
ADGRL1, ATRX, CCNK, QRICH1, ZDHHC9, SEL1L, EEFSEC, CDK8, TTC21B, FRA10AC1, CHD5, WASHC5, ROBO1, DNMT3A, CDK13, EXOSC5, TAF1, U2AF2, WDR4, ARX, PRR12, HK1, ZMIZ1, BCAP31, CCT3,
HNRNPH2, TRIO, FBXW7, ZMYND11, MEIS2, AP2M1, TMCO1, TMX2, PRSS12, BCORL1, ARID1A, TMEM222, GRIA3, CNKSR2, ALG14, IMPA1, PIGW, OGT, AGO1, SHROOM4, SOX4, FRMPD4, BRWD3, TUBB3, ZNF407,
CA8, HERC2, KAT6A, ESCO2, PGM2L1, HUWE1, PIDD1, TET3, PAX1, PI4K2A, INPP5E, PGAP2, IGBP1, INTS8, INPP5K, OTUD6B, RSRC1, RIC1, ZNF668, AGO2, ANAPC7, USP7, SOX6, UBE4A, H4C11,
ACBD6, CAMK2A, RBMX, ARHGEF2, METTL5, RUSC2, TAT, DNA2, PSMD12, SOX5, ADH5, CEP152, LMBRD2, CHKA, EIF4A2, TNIK, CAMTA1, NUDT2, SETD5, CWC27, MAPK10, KCNA2, SLC1A4, ZNF699, NSMCE2,
NAA20, EYA1, MORC2, BBS2, DPH2, CUX1, BRPF1, CUL4B, PIGK, PTDSS1, SPOP, VPS50, FGFR1, NARS1, PPP2R5D, GPR88, TLK2, ATP6V0A1, VPS53, FBXO28, NCDN, HNRNPR, RALA, TFE3, PAK1,
PUS3, EML1, BAP1, BBS4, SHMT2, ACTG1, PCDH19, SIN3A, RERE, DOCK8, CDC42, GNB2, SCN8A, PSMC1, EIF3F, SIAH1, UFSP2, ATP1A3, CHD4, DEPDC5, CCBE1, NEUROG1, SLC6A17, CNTNAP2, CRELD1,
TBCE, CTBP1, WBP4, UBA5, THOC6, PIGV, CHD3, CELF2, PURA, HIVEP2, SPEN, AHSG, NSRP1, ABCC9, SRPX2, BRD4, SNF8, ZNF148, TAF13, PMPCA, FZR1, PPM1D, RAP1GDS1, BRF1, SARS1,
USP27X, SLC38A3, IQSEC1, DHX37, MKKS, GNB1, DDX6, NIN, CREBBP, AMMECR1, CEP135, LAS1L, VLDLR, WDR62, KCNK4, DRG1, SMPD4, THOC2, ANK3, BBS1, FAR1, UPF3B, NSUN2, THAP11, RAD21,
TELO2, ERI1, KIDINS220, DHDDS, TMEM147, NONO, SVBP, KMT2B, TP53RK, DYNC1I2, ACTB, LNPK, TRPM3, IGF1, KDM6A, TAF2, IARS1, AUTS2, TUBB2B, CERT1, CCDC22, KICS2, EEF1A2, CASK, GRIN2B,
POGZ, ADNP, H3-3A, DHX9, POU4F1, HTT, KARS1, EP300, ANKRD17
